# COPI-coated vesicle

Organism: Xenopus laevis
Source: Gene Ontology annotations
Aspect: cellular component
Evidence codes: IEA electronic annotation

A vesicle with a coat formed of the COPI coat complex proteins. COPI-coated vesicles are found associated with Golgi membranes at steady state, are involved in Golgi to endoplasmic reticulum (retrograde) vesicle transport, and possibly also in intra-Golgi transport.

Genes annotated directly: located in, IEA (4):
copa.L copa.S copg1.L copg2.S

Further genes annotated to more specific terms (18):
kdelr3.S, copz1.L, copg1.S, copb1.L, arcn1.L, kdelr2.L, copb1.S, pafah1b1.S, kdelr3.L, copb2.L, tmed7.L, kdelr1.S, cope.L, kdelr1.L, cope.S, copb2.S, copz1.S, tmed7.S

Identifier: GO:0030137
Parent terms: is a Golgi-associated vesicle; is a coated vesicle
Child terms with annotated genes: COPI-coated vesicle membrane (22)
